# autosomal recessive nonsyndromic deafness 70

Organism: Homo sapiens
Source: Alliance of Genome Resources disease annotations
Evidence codes: IAGP association of genotype and phenotype

An autosomal recessive nonsyndromic deafness that has material basis in mutation in the PNPT1 gene on chromosome 2p16.

Associated genes (1):
- PNPT1 (polyribonucleotide nucleotidyltransferase 1): implicated, IAGP

Identifier: DOID:0110521
Synonyms: autosomal recessive deafness 70; autosomal recessive deafness 70, with or without adult-onset neurodegeneration; AUTOSOMAL RECESSIVE NONSYNDROMIC HEARING LOSS 70; DFNB70
Parent terms: is a autosomal recessive nonsyndromic deafness
